# JARID2

Organism: Homo sapiens
Source: miEAA, NPInter mature

microRNAs (189):
hsa-miR-29a-3p, hsa-miR-6838-5p, hsa-miR-301b-3p, hsa-miR-3666, hsa-miR-3140-3p, hsa-miR-548k, hsa-miR-454-3p, hsa-miR-3146, hsa-miR-576-3p, hsa-miR-4325, hsa-miR-34b-3p, hsa-miR-132-3p, hsa-miR-374a-3p, hsa-miR-4328, hsa-miR-155-3p, hsa-miR-1323, hsa-miR-421, hsa-miR-944, hsa-miR-656-3p, hsa-miR-4273, hsa-miR-30b-3p, hsa-miR-518a-3p, hsa-miR-548g-3p, hsa-miR-519e-3p, hsa-miR-452-3p,
hsa-miR-153-3p, hsa-miR-186-3p, hsa-miR-371a-3p, hsa-miR-17-3p, hsa-miR-99a-3p, hsa-miR-548d-3p, hsa-miR-877-3p, hsa-miR-643, hsa-miR-2276-3p, hsa-miR-324-3p, hsa-miR-4272, hsa-miR-3120-3p, hsa-miR-4276, hsa-miR-10b-3p, hsa-miR-2053, hsa-miR-3200-3p, hsa-miR-548h-5p, hsa-miR-505-3p, hsa-miR-2278, hsa-miR-424-3p, hsa-miR-28-3p, hsa-miR-221-3p, hsa-miR-194-5p, hsa-miR-345-5p, hsa-miR-369-3p,
hsa-miR-16-1-3p, hsa-miR-497-3p, hsa-miR-19b-1-5p, hsa-miR-4263, hsa-miR-3168, hsa-miR-548w, hsa-miR-1303, hsa-miR-3128, hsa-miR-1914-3p, hsa-miR-302a-3p, hsa-miR-4295, hsa-miR-30c-1-3p, hsa-miR-187-3p, hsa-miR-495-3p, hsa-miR-134-5p, hsa-miR-124-3p, hsa-miR-548c-3p, hsa-miR-548x-3p, hsa-miR-655-3p, hsa-miR-508-3p, hsa-miR-197-3p, hsa-miR-26a-2-3p, hsa-miR-561-3p, hsa-miR-3137, hsa-miR-1297,
hsa-miR-708-3p, hsa-miR-548i, hsa-miR-195-3p, hsa-miR-4291, hsa-miR-374b-3p, hsa-miR-3133, hsa-miR-544a, hsa-miR-1229-3p, hsa-miR-412-3p, hsa-miR-9-3p, hsa-miR-3154, hsa-miR-410-3p, hsa-miR-584-5p, hsa-miR-943, hsa-miR-203a-3p, hsa-miR-298, hsa-miR-4277, hsa-miR-208b-3p, hsa-miR-1245a, hsa-miR-548a-5p, hsa-miR-1305, hsa-miR-582-3p, hsa-miR-10a-3p, hsa-miR-193b-3p, hsa-miR-551b-3p,
hsa-miR-20b-3p, hsa-miR-490-3p, hsa-miR-1258, hsa-miR-4261, hsa-miR-130a-3p, hsa-miR-548t-5p, hsa-miR-649, hsa-miR-3119, hsa-miR-32-3p, hsa-miR-548o-3p, hsa-miR-503-5p, hsa-miR-196a-3p, hsa-miR-3132, hsa-miR-942-5p, hsa-miR-548b-3p, hsa-miR-4312, hsa-miR-935, hsa-miR-940, hsa-miR-30d-3p, hsa-miR-520g-3p, hsa-miR-1283, hsa-miR-520h, hsa-miR-15b-3p, hsa-miR-29b-2-5p, hsa-miR-527,
hsa-miR-212-3p, hsa-miR-30a-3p, hsa-miR-22-3p, hsa-miR-31-3p, hsa-miR-610, hsa-miR-802, hsa-miR-375-3p, hsa-miR-148a-3p, hsa-miR-524-3p, hsa-miR-548j-5p, hsa-miR-3115, hsa-miR-3163, hsa-miR-1231, hsa-miR-217-5p, hsa-miR-129-2-3p, hsa-miR-615-3p, hsa-miR-548a-3p, hsa-miR-126-3p, hsa-miR-548f-3p, hsa-miR-449c-3p, hsa-miR-4269, hsa-miR-569, hsa-miR-218-2-3p, hsa-miR-570-3p, hsa-miR-1272,
hsa-miR-15a-3p, hsa-miR-548e-3p, hsa-miR-3118, hsa-miR-342-3p, hsa-miR-4275, hsa-miR-26b-3p, hsa-miR-138-2-3p, hsa-miR-646, hsa-miR-136-3p, hsa-miR-559, hsa-miR-509-3p, hsa-miR-520d-3p, hsa-miR-149-3p, hsa-miR-2116-3p, hsa-miR-2117, hsa-miR-885-3p, hsa-miR-100-3p, hsa-miR-7-2-3p, hsa-miR-30e-3p, hsa-miR-494-3p, hsa-miR-130b-3p, hsa-miR-301a-3p, hsa-miR-103a-2-5p, hsa-miR-1321, hsa-miR-548n,
hsa-miR-29c-3p, hsa-miR-3136-5p, hsa-miR-515-3p, hsa-miR-3157-5p, hsa-miR-4282, hsa-miR-148b-3p, hsa-miR-448, hsa-miR-7-1-3p, hsa-miR-4465, hsa-miR-3065-3p, hsa-miR-152-3p, hsa-miR-509-3-5p, hsa-miR-107, hsa-miR-19a-3p
